Organism: Homo sapiens
Source: miEAA, GO Annotations indirect mature

microRNAs (114):
hsa-let-7b-5p, hsa-miR-1-3p, hsa-miR-100-3p, hsa-miR-106b-5p, hsa-miR-122-3p, hsa-miR-1228-3p, hsa-miR-1249-5p, hsa-miR-1265, hsa-miR-1303, hsa-miR-1307-3p, hsa-miR-1321, hsa-miR-1470, hsa-miR-148b-3p, hsa-miR-155-5p, hsa-miR-16-5p, hsa-miR-17-5p, hsa-miR-181a-5p, hsa-miR-181b-5p, hsa-miR-181c-5p, hsa-miR-181d-5p, hsa-miR-1827, hsa-miR-1910-3p, hsa-miR-192-5p, hsa-miR-193b-3p, hsa-miR-193b-5p,
hsa-miR-197-3p, hsa-miR-1976, hsa-miR-19a-5p, hsa-miR-19b-1-5p, hsa-miR-19b-2-5p, hsa-miR-21-5p, hsa-miR-215-5p, hsa-miR-218-1-3p, hsa-miR-2355-5p, hsa-miR-2392, hsa-miR-24-3p, hsa-miR-26b-5p, hsa-miR-30c-5p, hsa-miR-3124-3p, hsa-miR-3149, hsa-miR-3150b-3p, hsa-miR-3157-5p, hsa-miR-3162-3p, hsa-miR-3180-5p, hsa-miR-335-5p, hsa-miR-3612, hsa-miR-3671, hsa-miR-3675-3p, hsa-miR-3685, hsa-miR-370-3p,
hsa-miR-375-3p, hsa-miR-3938, hsa-miR-3977, hsa-miR-411-5p, hsa-miR-423-3p, hsa-miR-423-5p, hsa-miR-425-5p, hsa-miR-4262, hsa-miR-4276, hsa-miR-4279, hsa-miR-4290, hsa-miR-4438, hsa-miR-4510, hsa-miR-4537, hsa-miR-4653-3p, hsa-miR-4684-5p, hsa-miR-4689, hsa-miR-4701-5p, hsa-miR-4716-5p, hsa-miR-4735-5p, hsa-miR-4739, hsa-miR-4756-5p, hsa-miR-4775, hsa-miR-4779, hsa-miR-4784,
hsa-miR-483-5p, hsa-miR-489-3p, hsa-miR-5007-5p, hsa-miR-513c-5p, hsa-miR-514b-5p, hsa-miR-5190, hsa-miR-539-5p, hsa-miR-548e-5p, hsa-miR-574-5p, hsa-miR-580-3p, hsa-miR-590-3p, hsa-miR-607, hsa-miR-6127, hsa-miR-6129, hsa-miR-6130, hsa-miR-6133, hsa-miR-6134, hsa-miR-619-5p, hsa-miR-650, hsa-miR-6504-3p, hsa-miR-6511a-5p, hsa-miR-671-3p, hsa-miR-6755-3p, hsa-miR-6765-3p, hsa-miR-6797-5p,
hsa-miR-6807-5p, hsa-miR-6832-5p, hsa-miR-6838-3p, hsa-miR-6858-5p, hsa-miR-6867-5p, hsa-miR-6880-5p, hsa-miR-6893-3p, hsa-miR-7108-3p, hsa-miR-7151-3p, hsa-miR-765, hsa-miR-8078, hsa-miR-874-5p, hsa-miR-877-3p, hsa-miR-93-5p

microRNA set: cilium organization (GO:0044782)
